# RP11-333O1.1

Organism: Homo sapiens
Source: miEAA, NPInter mature

microRNAs (1):
hsa-miR-106a-3p
